Organism: Homo sapiens
Source: ChEA3 tissue library, lymphatic
Content: genes co-expressed with the factor in samples of this tissue

Co-expressed genes (300):
ZDHHC17, CEP162, ZBTB1, PCMTD1, POT1, SMARCA5, RPL23AP82, OXR1, AGGF1, KIDINS220, DNAJB14, AP1AR, ATF2, PNRC2, NAA30, THUMPD1, EIF4B, ZNF564, UBE3A, MATR3, ZNF254, CUL5, CNOT7, UFL1, TRAPPC6B,
PGGT1B, STAG2, EFL1, TOP2B, POLR2B, TRMT10A, HMGB1, DNAJC14, SHLD2, NEDD1, NUDT21, RAB3GAP1, ZNF181, CILK1, PPP6R3, ST13, ZMYM4, METTL14, PPP1R12A, PPP4R3B, FAM114A2, EXOC1, USP1, STK38L, MARCHF7,
ZNF813, SLC25A46, ZFP62, PRPF40A, GOPC, FCF1, JKAMP, RAB11FIP2, WRN, ETAA1, API5, CREB1, SMARCE1, SLC9A9, OPA1, TYW3, SEPTIN7, PJA2, BNIP2, RPS4XP16, RBMXL1, ZNF354C, KRR1, ARHGAP19, HSDL1,
RP11-729L2.2, PDIK1L, HNRNPR, ATRX, SUZ12, KLHL3, PHIP, RAB28, ZNF644, KCTD20, SERBP1P5, CCDC43, THAP1, APPL1, CMTR2, BEND3, ZNF41, PIK3CA, ARL5A, C11orf58, ZKSCAN2, DIS3L, UBE2Q2, ATG4C, NUP35,
EXOC5, TAS2R64P, PTMA, GLS, AXIN2, MIER3, RRN3, FBXO11, GPATCH2L, TOMM70, METTL15, ZNF286A, RPE, SEPTIN2, FBXL3, SMARCAD1, CCNG2, SP3, NCK1, ZNF77, ARMCX5, SYNJ2BP, ZNF625, MAN1A1, NBR1,
PPP4R2, AC007318.5, ZNF22, ZNF12, ATXN7L3B, RP11-574F21.3, KANSL1L, HAUS4, MORC3, LCORL, HNRNPK, PUDP, PSIP1, CEBPZ, DHX15, STAG1, INTS2, LIG4, RANBP6, AC084219.2, IMPA1, MIB1, HEATR5A, CSTF2T, VSIG10,
AP1S2, AP002962.1, TBCEL, FPGT, MTREX, KDM4A, RBM8A, ZNF146, MOSMO, BTBD1, PDS5A, MRPS9, DYNC1I2, GNB4, DENND6A, PHF20L1, ZNF443, IDE, TAF2, ZNF101P2, CTDSPL2, ELF2, FUNDC1, RP11-463D19.2, GDI2,
WASHC2C, PLCL2, ZDHHC20, OBI1, TMPO, HNRNPA1, SRBD1, BAGE2, HNRNPU, RYK, HMG20A, AZI2, PPP2R5E, KCNA2, FAR1, RBM12B, STOX2, GNPDA2, FAM3C2P, SNRK, ALG10B, MINDY3, ORC2, NBAS, MAP4K5,
ZNF610, ZNF615, ZNF280D, AC240274.1, ZC2HC1A, RP11-382A20.3, UBE2L5, ZNF140, SLC35A3, SDAD1, RP5-1028K7.3, KCNJ5-AS1, ATL2, CNOT8, DHX9, HSPA14, KIAA1143, SPCS3, RNF39, ARHGAP42, RP11-347H15.2, DNAJC9, IBTK, RRM1, HNRNPH2,
SMAD5, SRPK2, VPS36, DCTN5, NUP54, TRIM44, SPATA20P1, ASH2L, TSTD2, RAB18, ZFP91, NBPF17P, SNX16, GPRASP2, ROCK1, FANCM, SOCS7, STXBP4, ZNF322, AC090498.1, ATAD1, EXOC4, EFR3A, TAF5L, ERBIN,
ARL5C, SENP6, ZCCHC3, ZBTB44, AGPS, ADSL, LRRC58, PTAR1, WDR89, PRICKLE1, SET, ZNF717, WDR48, SMIM15, ZNF441, SRGAP2B, BCLAF1, HNRNPA1P12, AC008268.2, CBX3, UNC119B, WASHC5, ZNF678, CWF19L1, UBA5,
SUCLA2, FAM149B1, THAP9, SPTLC1, ITPR2, ELMOD2, ZNF510, ANKRD20A11P, ZNF324, DENND11, SRSF1, RPL23AP52, AC006538.4, U91328.2, EIF2S3, COPG2, DCAF17, CDK2, SRP9P1, ZNF300, SLC2A13, SYNCRIP, UTP14C, OCIAD1, GAPDHP1

Transcription factor: GABPA (GA binding protein transcription factor subunit alpha)
